# astrocyte differentiation

Organism: Mus musculus
Source: miEAA, miRPathDB GO Biological process mature

microRNAs (3):
mmu-miR-1948-3p, mmu-miR-1949, mmu-miR-568
